Organism: Homo sapiens
Source: Enrichr library Virus-Host PPI P-HIPSTer 2020
Set type: human proteins that interact, or are predicted to interact, with a virus or viral protein
Resource: http://phipster.org/

Genes (60):
ABCB1, ABCB10, ABCB11, ABCB4, ABCB5, ABCB6, ABCB8, ABCB9, ABCC1, ABCC10, ABCC11, ABCC12, ABCC2, ABCC3, ABCC4, ABCC5, ABCC6, ABCC8, ABCC9, ABCD2, ABCD4, ABCE1, ABCG8, AP2A1, ATM,
BAG3, BRCA1, CBX5, CDK2, CFTR, CHTF18, CSNK2A1, EGFR, EP300, ESR1, GRB2, GSK3B, MSH2, NPM1, OPA1, SFN, SRC, STAT1, STAT3, SUMO2, TAP1, TAP2, TARS1, TERF1, TERF2,
TP53, TRIB3, UBC, VCP, YWHAB, YWHAE, YWHAG, YWHAH, YWHAQ, YWHAZ

Gene list: Macacine alphaherpesvirus 1 helicase-primase helicase subunit (gene: UL5)
